# thiamine metabolic process

Organism: Arabidopsis thaliana
Source: Gene Ontology annotations
Aspect: biological process
Evidence codes: IEA electronic annotation; IGI genetic interaction

The chemical reactions and pathways involving thiamine (vitamin B1), a water soluble vitamin present in fresh vegetables and meats, especially liver.

Genes annotated directly (2):
- TPK1 (thiamine pyrophosphokinase1): acts upstream of or within, IGI with TPK2 PMID:17611796 | involved in, IEA
- TPK2 (thiamine pyrophosphokinase 2): acts upstream of or within, IGI with TPK1 PMID:17611796 | involved in, IEA

Further genes annotated to more specific terms (5):
- AT3G24030 (hydroxyethylthiazole kinase family protein)
- AT5G32470 (heme oxygenase-like, multi-helical)
- TH1 (thiamine biosynthesis protein)
- THI1 (thiazole biosynthetic enzyme, chloroplast (ARA6) (THI1) (THI4))
- THIC (thiaminC)

Identifier: GO:0006772
Synonyms: thiamin metabolic process; thiamin metabolism; thiamine metabolism; vitamin B1 metabolic process; vitamin B1 metabolism
Parent terms: is a primary alcohol metabolic process; is a thiamine-containing compound metabolic process
Child terms with annotated genes: thiamine biosynthetic process (7)
